Organism: Drosophila melanogaster
Source: FlyEnrichr library GO Biological Process GeneRIF
Set type: genes linked to the term through PubMed papers that mention both

Genes (12):
Tnks, Apc, Dronc, Axn, Diap2, cmet, TppII, Psf1, Mcm2, cid, Cdc45, BubR1

Gene set: proteasome assembly (GO:0043248)
